Organism: Sus scrofa
Source: Gene Ontology annotations
Aspect: cellular component
Evidence codes: IBA biological aspect of ancestor; IEA electronic annotation

Genes annotated directly (2):
- SLX9 (SLX9 ribosome biogenesis factor): part of, IEA
- UTP4 (UTP4 small subunit processome component): part of, IEA

Genes annotated directly: part of, IBA (8):
BMS1, KRI1, NOP9, RRP36, SRFBP1, TBL3, TSR1, UTP20

Further genes annotated to more specific terms (16):
- RRP7A (ribosomal RNA processing 7 homolog A)
- IMP4 (IMP U3 small nucleolar ribonucleoprotein 4)
- IMP3 (IMP U3 small nucleolar ribonucleoprotein 3)
- WDR3 (WD repeat domain 3)
- UTP6 (UTP6 small subunit processome component)
- BOP1 (BOP1 ribosomal biogenesis factor)
- NOP14 (NOP14 nucleolar protein)
- NOL6 (nucleolar protein 6)
- NOC4L (nucleolar complex associated 4 homolog)
- PWP2 (PWP2 small subunit processome component)
- WDR12 (WD repeat domain 12)
- PES1 (pescadillo ribosomal biogenesis factor 1)
- PERM1 (PPARGC1 and ESRR induced regulator, muscle 1)
- MPHOSPH10 (M-phase phosphoprotein 10)
- UTP18 (UTP18 small subunit processome component)
- WDR36 (WD repeat domain 36)

GO term: 90S preribosome
A large ribonucleoprotein complex considered to be the earliest preribosomal complex. In S. cerevisiae, it has a size of 90S and consists of the 35S pre-rRNA, early-associating ribosomal proteins most of which are part of the small ribosomal subunit, the U3 snoRNA and associated proteins.
Identifier: GO:0030686
Parent terms: is a preribosome
Child terms with annotated genes: Noc1p-Noc2p complex (1); Noc4p-Nop14p complex (2); Pwp2p-containing subcomplex of 90S preribosome (5); UTP-C complex (2); Mpp10 complex (3); PeBoW complex (3)
